# NEURODEVELOPMENTAL DISORDER WITH MICROCEPHALY, MOVEMENT ABNORMALITIES, AND SEIZURES

Organism: Homo sapiens
Source: Rat Genome Database disease ontology annotations
Evidence codes: IAGP association of genotype and phenotype

This disease is an autosomal recessive disorder characterized by severe global developmental delay apparent from infancy, impaired intellectual development, progressive microcephaly, and early-onset seizures. Affected individuals have poor overall growth and may have various movement abnormalities, including hypo- and hypertonia.

Genes annotated directly (1):
- CHKA (choline kinase alpha): IAGP from OMIM; IAGP from ClinVar PMID:25741868

Identifier: DOID:9008781
Synonyms: NEDMIMS
Parent terms: is a microcephaly; is a epilepsy; is a Neurodevelopmental Disorders
